Organism: Danio rerio
Source: Alliance of Genome Resources disease annotations
Evidence codes: IEA electronic annotation

Associated genes (1):
- cep63 (centrosomal protein 63): implicated via orthology, IEA based on CEP63 (Hsa)

Disease: Seckel syndrome 6
A Seckel syndrome that has material basis in homozygous mutation in the CEP63 gene on chromosome 3q22.
Identifier: DOID:0070006
Synonyms: CEP63-RELATED CONDITION; SCKL6
Parent terms: is a Seckel syndrome
